# EPN1

Organism: Homo sapiens
Source: Enrichr library BioPlex 2017
Set type: proteins that physically interact with the named protein or belong to its complex
Resource: http://bioplex.hms.harvard.edu/

Genes (10):
EPN3, LDLRAD4, SLC25A41, ARRDC1, AP2M1, PLPPR2, FLVCR2, TADA2B, SLC2A14, GAS2L1
